Organism: Homo sapiens
Source: Harmonizome dataset Guide to Pharmacology Chemical Ligands of Receptors
Set type: ligand (chemical)
Association: receptor-ligand (chemical) associations by expert curation
Measurement: association by literature curation

Genes (7):
DRD2, DRD3, DRD4, HTR1A, HTR2A, HTR2B, HTR2C

Set: quinpirole
A pyrazoloquinoline that is (4aR,8aR)-4,4a,5,6,7,8,8a,9-octahydro-1H-pyrazolo[3,4-g]quinoline substituted by a propyl group at position 5. It acts as a dopamine agonist. (Chemical Entities of Biological Interest Ontology, CHEBI_75401)
Link: http://www.guidetopharmacology.org/GRAC/LigandDisplayForward?ligandId=2
